Organism: Homo sapiens
Source: DSigDB
Evidence: ChEMBL activity

Targets (9):
- ALDH1A1 (aldehyde dehydrogenase 1 family member A1): Potency 31622.8 nM
- ALOX15B (arachidonate 15-lipoxygenase type B): Potency 7943.3 nM
- BLM (BLM RecQ like helicase): Potency 11220.2 nM; Potency 14125.4 nM
- EHMT2 (euchromatic histone lysine methyltransferase 2): Potency 1778.3 nM
- HPGD (15-hydroxyprostaglandin dehydrogenase): Potency 31622.8 nM
- KAT2A (lysine acetyltransferase 2A): Potency 3548.1 nM; Potency 1995.3 nM
- MAPT (microtubule associated protein tau): Potency 1584.9 nM; Potency 3162.3 nM
- RECQL (RecQ like helicase): Potency 28183.8 nM; Potency 44668.4 nM; Potency 14125.4 nM
- THRB (thyroid hormone receptor beta): Potency 6309.6 nM; Potency 3981.1 nM; Potency 5011.9 nM; Potency 2818.4 nM

Compound: Acid Red 94
